Kinase: GRK6 (G protein-coupled receptor kinase 6)
Species: Homo sapiens
Database: KEA3, STRING.bind library
Content: physical partners from STRING

Interacting proteins (17):
- ADRB1 (adrenoceptor beta 1)
- ADRB2 (adrenoceptor beta 2)
- ARR3 (arrestin 3)
- ARRB1 (arrestin beta 1)
- ARRB2 (arrestin beta 2)
- CALM1 (calmodulin 1)
- CALM2 (calmodulin 2)
- CALM3 (calmodulin 3)
- CXCR2 (C-X-C motif chemokine receptor 2)
- GIT1 (GIT ArfGAP 1)
- GPSM1 (G protein signaling modulator 1)
- GRK2 (G protein-coupled receptor kinase 2)
- GRK3 (G protein-coupled receptor kinase 3)
- IGF1R (insulin like growth factor 1 receptor)
- RASD1 (ras related dexamethasone induced 1)
- SAG (S-antigen visual arrestin)
- SMO (smoothened, frizzled class receptor)
